Organism: Homo sapiens
Source: miEAA, NPInter precursor

microRNAs (1):
hsa-mir-26a-1

microRNA set: NKX2-5
